MED7 (Homo sapiens): relations recorded in curated interaction databases

MED7 interacts with ACAD11 (IntAct/BioGRID) [PMID 24981860]; APOA2 (BioGRID) [PMID 24981860]; ATAD3B (IntAct/BioGRID) [PMID 24981860]; ATG16L1 (BioGRID) [PMID 30196744]; BARHL1 (IntAct/BioGRID) [PMID 17353931]; CAB39 (IntAct/BioGRID) [PMID 32296183]; CARMIL2 (IntAct/BioGRID) [PMID 24981860]; CCNC (IntAct/BioGRID/HPRD) [PMID 15175163, 24981860, 26186194, 28514442, 33961781]; CCNH (IntAct) [PMID 33707221]; CDK11B (HPRD) [PMID 15175163]; CDK19 (IntAct/BioGRID) [PMID 15175163, 23602568, 24981860, 26186194, 28514442, 32707033 and 1 more]; CDK7 (IntAct) [PMID 33707221]; CDK8 (IntAct/BioGRID/HPRD) [PMID 10353252, 10882111, 11867769, 15175163, 23602568, 24981860 and 4 more]; CTDP1 (BioGRID) [PMID 16239144]; DDX39A (BioGRID) [PMID 32393512]; DNMT3L (BioGRID) [PMID 24952347]; EPAS1 (BioGRID) [PMID 23275444]; ERCC2 (IntAct) [PMID 33707221]; ERCC3 (IntAct) [PMID 33707221]; ESR1 (BioGRID) [PMID 11867769]; ESR2 (BioGRID) [PMID 11867769]; FXR2 (IntAct/BioGRID) [PMID 17353931]; GTF2A1 (IntAct) [PMID 33707221]; GTF2A2 (IntAct) [PMID 33707221]; GTF2B (IntAct) [PMID 33707221].
MED7 interacts with GTF2E1 (IntAct) [PMID 33707221]; GTF2E2 (IntAct) [PMID 33707221]; GTF2F1 (IntAct) [PMID 33707221]; GTF2F2 (IntAct) [PMID 33707221]; GTF2H1 (IntAct) [PMID 33707221]; GTF2H2 (IntAct) [PMID 33707221]; GTF2H3 (IntAct) [PMID 33707221]; GTF2H4 (IntAct) [PMID 33707221]; GTF2H5 (IntAct) [PMID 33707221]; HAUS1 (IntAct/BioGRID) [PMID 25416956]; HGS (IntAct/BioGRID/HPRD) [PMID 16189514, 26871637]; HNF4A (BIND/BioGRID) [PMID 12101254, 14988562]; IKBKG (IntAct/BioGRID) [PMID 20211142]; LNX1 (BioGRID) [PMID 29121065]; LZTR1 (IntAct/BioGRID) [PMID 20211142]; MED1 (IntAct/BioGRID/HPRD) [PMID 15175163, 15989967, 18391015, 24882805, 24981860, 26186194 and 2 more]; MED10 (IntAct/BioGRID) [PMID 10882111, 14576168, 15175163, 15989967, 24882805, 24981860 and 5 more]; MED11 (IntAct/BioGRID/HPRD) [PMID 15175163, 24882805, 24981860, 26186194, 28514442, 33707221 and 2 more]; MED12 (IntAct/BioGRID/HPRD) [PMID 15175163, 24981860, 26186194, 26496610, 28514442, 33961781]; MED12L (IntAct/BioGRID) [PMID 24981860, 26186194, 28514442, 33961781]; MED13 (IntAct/BioGRID/HPRD) [PMID 15175163, 23563140, 24981860, 26186194, 28514442, 29568061 and 1 more]; MED13L (IntAct/BioGRID) [PMID 15175163, 24981860, 26186194, 28514442, 33961781]; MED14 (IntAct/BioGRID/HPRD) [PMID 9989412, 15175163, 24882805, 24981860, 26186194, 28514442 and 3 more]; MED15 (IntAct/BioGRID/HPRD) [PMID 14657022, 15175163, 24882805, 24981860, 26186194, 28514442 and 2 more]; MED16 (IntAct/BioGRID/HPRD) [PMID 15175163, 24882805, 24981860, 26186194, 28514442, 33707221 and 1 more].
MED7 interacts with MED17 (IntAct/BioGRID/HPRD) [PMID 15175163, 24882805, 24981860, 26186194, 28514442, 33707221 and 2 more]; MED18 (IntAct/BioGRID/HPRD) [PMID 15175163, 24882805, 24981860, 26186194, 28514442, 33707221 and 2 more]; MED19 (IntAct/BioGRID/HPRD) [PMID 14576168, 15175163, 21729782, 24882805, 24981860, 26186194 and 4 more]; MED20 (IntAct/BioGRID/HPRD) [PMID 15175163, 24882805, 24981860, 26186194, 28514442, 33707221 and 2 more]; MED21 (IntAct/BioGRID/HPRD) [PMID 15175163, 24882805, 24981860, 26186194, 28514442, 33707221 and 2 more]; MED22 (IntAct/BioGRID/HPRD) [PMID 12584197, 15175163, 24882805, 24981860, 26186194, 28514442 and 2 more]; MED23 (IntAct/BioGRID/HPRD) [PMID 15175163, 24882805, 24981860, 26186194, 28514442, 33707221 and 1 more]; MED24 (IntAct/BioGRID/HPRD) [PMID 15175163, 24882805, 24981860, 26186194, 28514442, 33707221 and 1 more]; MED25 (IntAct/BioGRID/HPRD) [PMID 14657022, 15175163, 24882805, 33707221, 33961781]; MED26 (IntAct/BioGRID/HPRD) [PMID 15175163, 21729782, 24882805, 24981860, 26186194, 28514442 and 1 more]; MED27 (IntAct/BioGRID) [PMID 15175163, 24882805, 24981860, 26186194, 28514442, 33707221 and 2 more]; MED28 (IntAct/BioGRID/HPRD) [PMID 15175163, 24882805, 24981860, 26186194, 28514442, 33707221 and 2 more]; MED29 (IntAct/BioGRID/HPRD) [PMID 15175163, 24882805, 24981860, 26186194, 28514442, 33707221 and 2 more]; MED30 (IntAct/BioGRID/HPRD) [PMID 15175163, 24882805, 24981860, 26186194, 28514442, 33707221 and 1 more]; MED31 (IntAct/BioGRID/HPRD) [PMID 15175163, 20211142, 24882805, 24981860, 26186194, 28514442 and 3 more]; MED4 (IntAct/BioGRID/HPRD) [PMID 15175163, 24882805, 24981860, 25281560, 26186194, 28514442 and 3 more]; MED6 (IntAct/BioGRID/HPRD) [PMID 15175163, 22939629, 24882805, 24981860, 26186194, 28514442 and 3 more]; MED8 (IntAct/BioGRID/HPRD) [PMID 12584197, 15175163, 24882805, 24981860, 26186194, 28514442 and 3 more]; MED9 (IntAct/BioGRID/HPRD) [PMID 14638676, 15175163, 24882805, 24981860, 26186194, 28514442 and 3 more]; MNAT1 (IntAct) [PMID 33707221]; MYZAP (BioGRID) [PMID 24981860]; PARP1 (BioGRID) [PMID 16204234]; PCBD2 (IntAct/BioGRID) [PMID 20211142]; PML (IntAct/BioGRID) [PMID 20211142]; POLR2A (IntAct/BioGRID) [PMID 24981860, 33707221].
MED7 interacts with POLR2B (IntAct/BioGRID) [PMID 24981860, 33707221]; POLR2C (IntAct/BioGRID) [PMID 24981860, 33707221]; POLR2D (IntAct) [PMID 33707221]; POLR2E (IntAct/BioGRID) [PMID 24981860, 33707221]; POLR2F (IntAct) [PMID 33707221]; POLR2G (IntAct/BioGRID) [PMID 24981860, 33707221]; POLR2H (IntAct/BioGRID) [PMID 24981860, 33707221]; POLR2I (IntAct/BioGRID) [PMID 24981860, 33707221]; POLR2J (IntAct) [PMID 33707221]; POLR2K (IntAct) [PMID 33707221]; POLR2L (IntAct) [PMID 33707221]; POLR2M (IntAct/BioGRID) [PMID 24981860]; PRTFDC1 (IntAct/BioGRID) [PMID 26186194, 28514442]; RBFOX2 (IntAct/BioGRID) [PMID 20211142]; RELA (BioGRID) [PMID 10235267]; RHOXF2 (IntAct/BioGRID) [PMID 20211142]; RNF114 (BioGRID) [PMID 33961781]; RPAP2 (IntAct/BioGRID) [PMID 24981860]; SREBF1 (BioGRID) [PMID 10235267, 11834832]; TACC2 (HPRD) [PMID 15175163]; TBP (IntAct) [PMID 33707221]; TP53BP1 (IntAct/BioGRID) [PMID 29656893]; TRIM15 (IntAct/BioGRID) [PMID 20211142]; TRIM29 (IntAct/BioGRID) [PMID 20211142]; UBAC1 (IntAct/BioGRID) [PMID 17353931].
MED7 interacts with UBE2I (BioGRID) [PMID 17709345]; VDR (BioGRID) [PMID 10235266]; VEGFA (BIND) [PMID 9377574]; ZSCAN1 (IntAct/BioGRID) [PMID 20211142].
MED7 is in a complex with ACAD8 (CORUM) [PMID 10235267]; CCNC (CORUM) [PMID 10353252, 10882111, 11834832, 11867769, 15175163, 15808511]; CDK19 (CORUM) [PMID 15175163]; CDK8 (CORUM) [PMID 10353252, 10882111, 11834832, 11867769, 14657022, 15175163 and 1 more]; EP300 (CORUM) [PMID 11867769]; ESR1 (CORUM) [PMID 11867769]; ESR2 (CORUM) [PMID 11867769]; MED1 (IntAct/CORUM) [PMID 9637681, 9989412, 10235266, 10235267, 10377381, 10882111 and 8 more]; MED10 (IntAct/CORUM) [PMID 10882111, 11867769, 14576168, 14681455, 15175163, 35725906]; MED11 (IntAct/CORUM) [PMID 14576168, 14681455, 15175163, 35725906]; MED12 (CORUM) [PMID 9637681, 10235266, 10235267, 10882111, 11834832, 11867769 and 2 more]; MED13 (CORUM) [PMID 9637681, 10235266, 10235267, 10882111, 11834832, 11867769 and 3 more]; MED13L (CORUM) [PMID 14576168, 15175163]; MED14 (IntAct/CORUM) [PMID 9637681, 9989412, 10235266, 10235267, 10377381, 10882111 and 8 more]; MED15 (IntAct/CORUM) [PMID 10235267, 11834832, 14576168, 14657022, 14681455, 15175162 and 2 more]; MED16 (IntAct/CORUM) [PMID 9637681, 10235266, 10882111, 11867769, 14576168, 14657022 and 4 more]; MED17 (IntAct/CORUM) [PMID 9637681, 9989412, 10235266, 10235267, 10377381, 10882111 and 8 more]; MED18 (IntAct/CORUM) [PMID 14576168, 14681455, 15175162, 15175163, 35725906]; MED19 (IntAct/CORUM) [PMID 14576168, 14681455, 15175163, 35725906]; MED20 (IntAct/CORUM) [PMID 10882111, 11867769, 14576168, 14681455, 15175163, 35725906]; MED21 (IntAct/CORUM) [PMID 10882111, 11834832, 11867769, 14576168, 14681455, 15175163 and 1 more]; MED22 (IntAct/CORUM) [PMID 14576168, 14681455, 15175163, 35725906]; MED23 (IntAct/CORUM) [PMID 9637681, 9989412, 10235266, 10235267, 10353252, 10377381 and 8 more]; MED24 (IntAct/CORUM) [PMID 9637681, 9989412, 10235266, 10235267, 10377381, 10882111 and 7 more]; MED25 (IntAct/CORUM) [PMID 10235267, 11834832, 14576168, 14657022, 14681455, 15175163 and 1 more].
MED7 is in a complex with MED26 (IntAct/CORUM) [PMID 9637681, 9989412, 10235266, 10235267, 10377381, 11834832 and 5 more]; MED27 (IntAct/CORUM) [PMID 9989412, 10377381, 10882111, 14576168, 14681455, 15175163 and 1 more]; MED28 (IntAct/CORUM) [PMID 14681455, 15175163, 35725906]; MED29 (IntAct/CORUM) [PMID 14576168, 14681455, 15175163, 35725906]; MED30 (IntAct/CORUM) [PMID 14576168, 14681455, 15175163, 35725906]; MED31 (IntAct/CORUM) [PMID 10882111, 14576168, 14681455, 15175163, 35725906]; MED4 (IntAct/CORUM) [PMID 9637681, 10235266, 10235267, 14576168, 14681455, 15175162 and 2 more]; MED6 (IntAct/CORUM) [PMID 9637681, 10235266, 10235267, 10882111, 11834832, 11867769 and 7 more]; MED8 (IntAct/CORUM) [PMID 10235267, 14576168, 14681455, 15175163, 35725906]; MED9 (IntAct/CORUM) [PMID 14681455, 15175163, 35725906]; NCOA1 (CORUM) [PMID 11867769]; OPA1 (CORUM) [PMID 14576168]; RXRB (CORUM) [PMID 9637681, 10235266]; THRAP3 (CORUM) [PMID 10882111]; VDR (CORUM) [PMID 9637681, 10235266].